Ran guanine nucleotide exchange factors (RANGEF)
Drosophila melanogaster, FlyBase gene groups

Identifier: FBgg0000338
Parent terms: subgroup of Ras superfamily guanine nucleotide exchange factors (RAS-SF-GEF)

Members (1):
- Rcc1 (Regulator of chromosome condensation 1)
